Phenotype: absent intersomitic vessel
Species: Xenopus tropicalis
Database: Xenbase phenotype annotations
Description: Absence of intersomitic vessel.
Identifier: XPO:0125390
Synonyms: missing intersomitic vessel

Genes whose perturbation gives this phenotype (1):
- rasip1 (Ras interacting protein 1): morpholino injection PMID:19272373
